# regulation of cytokine secretion involved in immune response

Organism: Homo sapiens
Source: Harmonizome dataset GO Biological Process Annotations
Set type: biological process
Association: gene-biological process associations from curated gene annotations
Measurement: association by literature curation

Any process that modulates the frequency, rate, or extent of cytokine secretion contributing to an immune response. (Gene Ontology, GO_0002739)

Genes (11):
ATG5, TNF, ANGPT1, APOA1, LILRB1, APOA2, F2RL1, IL10, WNT5A, TEK, TNFRSF14

Link: http://amigo.geneontology.org/amigo/term/GO:0002739
